Relations of Homo sapiens WDR49 in MSigDB transcription factor motif sets, through Pathway Commons

WDR49 has its expression controlled by FOXO4; IL10; LHX3; MEIS1; NR3C1; PBX1; TGIF1.